Organism: Homo sapiens
Source: Gene Ontology annotations
Aspect: biological process
Evidence codes: IBA biological aspect of ancestor; IDA direct assay; IEA electronic annotation; IMP mutant phenotype

Genes annotated directly (10):
- PPP3CB (protein phosphatase 3 catalytic subunit beta): involved in, IMP PMID:11005320; IEA; IBA
- CALML3 (calmodulin like 3): involved in, IBA
- PPP3CA (protein phosphatase 3 catalytic subunit alpha): involved in, IMP PMID:11005320; IEA
- PPP3R2 (protein phosphatase 3 regulatory subunit B, beta): involved in, IBA
- CALM2 (calmodulin 2): involved in, IDA PMID:8631777; IBA; IEA
- NR5A1 (nuclear receptor subfamily 5 group A member 1): involved in, IEA
- CALM1 (calmodulin 1): involved in, IDA PMID:8631777; IBA; IEA
- PPP3CC (protein phosphatase 3 catalytic subunit gamma): involved in, IEA; IBA
- CALM3 (calmodulin 3): involved in, IDA PMID:8631777; IBA; IEA
- NR5A2 (nuclear receptor subfamily 5 group A member 2): involved in, IEA

Further genes annotated to more specific terms (11):
ADGRB2, AKAP5, LACRT, NFAM1, NFAT5, NFATC1, NFATC2, NFATC3, NFATC4, ORAI1, PPP3R1

GO term: calcineurin-mediated signaling
Any intracellular signal transduction in which the signal is passed on within the cell by activation of a transcription factor as a consequence of dephosphorylation by Ca(2+)-activated calcineurin. The process begins with calcium-dependent activation of the phosphatase calcineurin. Calcineurin is a calcium- and calmodulin-dependent serine/threonine protein phosphatase with a conserved function in eukaryotic species from yeast to humans. In yeast and fungi, calcineurin regulates stress signaling and cell cycle, and sporulation and virulence in pathogenic fungi. In metazoans, calcineurin is involved in cell commitment, organogenesis and organ development and immune function of T-lymphocytes. By a conserved mechanism, calcineurin phosphatase activates fungal Crz1 and mammalian NFATc by dephosphorylation and translocation of these transcription factors to the nucleus to regulate gene expression.
Identifier: GO:0097720
Synonyms: calcineurin-mediated signalling
Parent terms: is a calcium-mediated signaling
Child terms with annotated genes: calcineurin-NFAT signaling cascade (14)
